Organism: Drosophila melanogaster
Source: Gene Ontology annotations
Aspect: molecular function
Evidence codes: IDA direct assay

Genes annotated directly (1):
- Npl4 (Nuclear protein localization 4): enables, IDA (has input ci) PMID:23747190

GO term: K11-linked polyubiquitin modification-dependent protein binding
Binding to a protein upon poly-ubiquitination formed by linkages between lysine residues at position 11 in the target protein.
Identifier: GO:0071795
Parent terms: is a polyubiquitin modification-dependent protein binding
